Organism: Homo sapiens
Source: TFLink, small-scale evidence

Targets (2):
- CCND1 (cyclin D1): inferred by curator [TRRUST]; PMID 29087512, 18223678
- MLH1 (mutL homolog 1): inferred by curator [TRRUST]; PMID 24165159, 29087512

Transcription factor: BHLHE41 (basic helix-loop-helix family member e41)
